# GNB1

Organism: Homo sapiens
Source: Harmonizome dataset MSigDB Cancer Gene Co-expression Modules
Set type: co-expressed gene
Association: gene-gene associations by co-expression of genes across collections of microarray samples
Measurement: gene expression by microarray or RNA-seq

guanine nucleotide binding protein (G protein), beta polypeptide 1. Heterotrimeric guanine nucleotide-binding proteins (G proteins), which integrate signals between receptors and effector proteins, are composed of an alpha, a beta, and a gamma subunit. These subunits are encoded by families of related genes. This gene encodes a beta subunit. Beta subunits are important regulators of alpha subunits, as well as of certain signal transduction receptors and effectors. Alternative splicing results in multiple transcript variants. [provided by RefSeq, Sep 2013] (NCBI Entrez Gene Database, 2782)

Genes (303):
CALM3, PPP1CC, KHDRBS1, ADD1, IMPDH1, CCT7, MPHOSPH9, SMARCC1, DDX39A, MRPL9, PIN1, MAPRE1, NSD2, DGUOK, HADH, TRIM28, UBA2, NDUFV1, TRAPPC3, HNRNPAB, SMNDC1, KIFC1, TMED5, VDAC1, LYPLA1,
RBBP4, EIF3K, ATP5MC3, POLR2A, IMMT, ACTR3, MTREX, CBX3, SDHA, HNRNPR, GPAA1, MAP3K11, MCM6, HNRNPUL1, ESD, RAD23A, FBXW11, EDC4, PRPF8, POLA2, NUCLEOLIN, RBMX, PTP4A2, IDH3B, FUS,
PDXDC2P-NPIPB14P, DGKZ, RTN4, TARS1, RHEB, DR1, MLEC, ESPL1, MDC1, ELOVL5, TRAK1, VAMP3, GANAB, IARS1, PDHB, TIAL1, HDAC1, LANCL1, TOMM70, DIAPH1, XPO6, TARDBP, SET, PTDSS1, XPO1,
WDR1, TERF1, PKN1, DNAJC8, SNX3, XPO7, CTDNEP1, PAPSS1, NDUFS4, CDC16, ERP29, JTB, UQCRC1, GAK, HDAC2, SAFB, TMEM123, CSNK2B, RNF44, SLC35E2A, CCNI, EIF4H, ARPC2, DNAJC9, GPN1,
PPP2R1A, SEC63, PRPF40A, AFG3L2, CAMKK2, PPM1G, STK24, NDUFC1, EIF1AX, PTPRA, SUMO2, DOCK3, RNF4, SNRPE, TUFM, SUGP2, UBE2L3, SSB, HCCS, DDX19B, EPRS1, DYNLL1, BAZ1B, CLPP, NONO,
LRPPRC, TXLNA, THOP1, ZBTB35, IDH3G, LSM7, HNRNPU, SNRPA, YWHAQ, EIF3I, ARPC3, SDHB, RPN1, R3HDM1, MDH1, PTBP1, LSM2, DNMT1, HAX1, SF3A2, PRPS2, PRKDC, NDUFA7, EIF4EBP2, TCEA1,
UPF3A, HNRNPA2B1, SRP14, DDOST, PRRC2C, RNPEP, MTDH, YARS1, BUB3, TEX261, CAPZA1, PCMT1, HNRNPD, HNRNPM, MAP2K2, CSK, RRM1, ILF2, PABPC4, ATP5PO, TAX1BP1, UQCRFS1, STARD7, MCM2, ACP1,
PPIF, AKR7A2, UBE2J1, VPS26A, CTBP1, NDUFS2, AHCYL1, RUVBL2, GNB2, UBE2D2, TOMM20, SNRNP200, DCTD, RPIA, CALM2, DKC1, NRDC, POLR2C, BRD8, G3BP2, SERP1, AK2, ATXN2L, RO60, PSMB2,
OXA1L, SRRM1, CLSTN1, RNPS1, FAM168B, CAPRIN1, U2AF1, CBFB, MCFD2, PRPF31, CAP1, COPE, SH3BGRL, VDAC2, BMI1, HNRNPC, FH, TRA2B, SSBP1, SRSF2, ASXL1, USP1, TYMS, UQCRH, BAG6,
SRSF9, AP3S1, KHSRP, EIF3D, DUT, UBE2S, TM9SF2, STMN1, PGK1, ACTR2, TCP1, PSMB7, H2AZ2, EIF3M, HCFC1, VDAC3, GNG5, ANAPC5, ATF4, GOT2, TREX2, RMND5A, TUBA3C, MGRN1, PDIA6,
PSMA1, MTCP1, SREBF2, SLBP, AP3D1, CDK2, DDX49, ANP32A, HADHB, H2AZ1, SRP72, PPT1, PTGES3, NUDC, ATP6AP1, ARIH2, SEPTIN7, IFRD1, ATXN10, PARK7, SLC25A3, NCOR2, TXNL4A, DEK, HADHA,
GNB1, SND1, TMED9, GARS1, POM121, CS, GTF2A2, EI24, BAZ2A, NUP188, DDX19A, TNPO3, PHB2, SF3A1, MYDGF, PPIE, SEC24C, CHD4, NDUFS5, EIF3H, PUM2, PABPN1, XRCC5, NUDT1, TIMM17A,
GUSB, SMARCC2, ILF3

Link: http://www.broadinstitute.org/gsea/msigdb/cards/MORF_GNB1
